phosphatidylethanolamine N-methyltransferase activity
Dictyostelium discoideum, Gene Ontology annotations

Catalysis of the reaction: S-adenosyl-L-methionine + phosphatidylethanolamine = S-adenosyl-L-homocysteine + H+ + phosphatidyl-N-methylethanolamine.

Identifier: GO:0004608
Parent terms: is a N-methyltransferase activity; is a S-adenosylmethionine-dependent methyltransferase activity
Aspect: molecular function
Evidence codes: IBA biological aspect of ancestor; IEA electronic annotation

Genes annotated directly (3):
- pemtB (phosphatidylethanolamine N-methyltransferase): enables, IEA
- DDB_G0272678 (hypothetical protein): enables, IBA
- pemtA (phosphatidylethanolamine N-methyltransferase): enables, IEA
